Gene list: DNA-templated transcription elongation
Species: Homo sapiens
Database: Harmonizome dataset GO Biological Process Annotations 2025
Link: http://amigo.geneontology.org/amigo/term/GO:0006354
Set type: biological process
Association: gene-biological process associations from curated gene annotations
Measurement: association by literature curation

Genes (30):
- SETD2 (SET domain containing 2, histone lysine methyltransferase)
- GTF2F1 (general transcription factor IIF subunit 1)
- PCID2 (PCI domain containing 2)
- POLR2E (RNA polymerase II, I and III subunit E)
- GTF2F2 (general transcription factor IIF subunit 2)
- LEO1 (LEO1 component of Paf1/RNA polymerase II complex)
- RTF1 (RTF1 homolog, Paf1/RNA polymerase II complex component)
- CDK9 (cyclin dependent kinase 9)
- POLR1D (RNA polymerase I and III subunit D)
- CTR9 (CTR9 component of Paf1/RNA polymerase II complex)
- POLR1E (RNA polymerase I subunit E)
- ELOF1 (elongation factor 1)
- CDC73 (cell division cycle 73)
- ERCC3 (ERCC excision repair 3, TFIIH core complex helicase subunit)
- SUPT16H (SPT16 homolog, facilitates chromatin remodeling subunit)
- TCEA2 (transcription elongation factor A2)
- PAF1 (PAF1 component of Paf1/RNA polymerase II complex)
- SKIC8 (SKI8 subunit of superkiller complex)
- ADRM1 (ADRM1 26S proteasome ubiquitin receptor)
- CTDP1 (CTD phosphatase 1)
- ELP2 (elongator acetyltransferase complex subunit 2)
- SUPT6H (SPT6 homolog, histone chaperone and transcription elongation factor)
- ELP4 (elongator acetyltransferase complex subunit 4)
- SUPT4H1 (SPT4 homolog, DSIF elongation factor subunit)
- POLR1F (RNA polymerase I subunit F)
- EAF1 (ELL associated factor 1)
- ELL3 (elongation factor for RNA polymerase II 3)
- PBRM1 (polybromo 1)
- DMAP1 (DNA methyltransferase 1 associated protein 1)
- SUPT5H (SPT5 homolog, DSIF elongation factor subunit)
